# Rho-activating G protein-coupled receptor signaling pathway

Organism: Rattus norvegicus
Source: Gene Ontology annotations
Aspect: biological process
Evidence codes: IEA electronic annotation; ISO sequence orthology; ISS sequence or structural similarity

A G protein-coupled receptor signaling pathway in which the signal is transmitted via the activation of Rho activity. Rho is a family of small (~21 kDa) signaling G proteins that include RhoA, Cdc42, and Rac1.

Genes annotated directly (6):
- Gna12 (G protein subunit alpha 12): involved in, ISS; IEA; ISO
- Gna13 (G protein subunit alpha 13): involved in, ISS; ISO
- Adgrg1 (adhesion G protein-coupled receptor G1): involved in, ISS; IEA; ISO
- Arhgef1 (Rho guanine nucleotide exchange factor 1): involved in, ISO
- Arhgef12 (Rho guanine nucleotide exchange factor 12): involved in, IEA; ISO
- Adgrl3 (adhesion G protein-coupled receptor L3): involved in, ISS; IEA; ISO

Identifier: GO:0160221
Parent terms: is a G protein-coupled receptor signaling pathway
